# Signaling: lipid: phospholipase C

Organism: Caenorhabditis elegans
Source: WormCat

Genes (7):
egl-8, F38E9.1, plc-1, plc-2, plc-3, plc-4, pll-1
